# cytochrome-c oxidase activity

Organism: Mus musculus
Source: Gene Ontology annotations
Aspect: molecular function
Evidence codes: IBA biological aspect of ancestor; IDA direct assay; IEA electronic annotation; IMP mutant phenotype; ISA sequence alignment; ISO sequence orthology; ISS sequence or structural similarity

Catalysis of the reaction: 4 Fe(II)-[cytochrome c] + O2 + 8 H+(in) = 4 Fe(III)-[cytochrome c] + 2 H2O + 4 H+(out).

Genes annotated directly (7):
- Cox7a1 (cytochrome c oxidase subunit 7A1): contributes to, IMP PMID:22119795; IMP PMID:22869013
- Surf1 (surfeit gene 1): enables, IMP PMID:23838831
- mt-Co3 (cytochrome c oxidase III, mitochondrial): contributes to, IBA | enables, IEA; ISS
- mt-Co2 (cytochrome c oxidase II, mitochondrial): contributes to, ISS; IBA; IEA; ISO | enables, IEA; ISS
- Cox4i2 (cytochrome c oxidase subunit 4I2): enables, ISA PMID:11311561
- mt-Co1 (cytochrome c oxidase I, mitochondrial): contributes to, ISS; IEA; ISO | enables, IDA PMID:18729827; IEA; ISS
- Cox5a (cytochrome c oxidase subunit 5A): enables, ISO; IEA

Identifier: GO:0004129
Synonyms: cytochrome c oxidase activity
Parent terms: is a electron transfer activity; is a proton transmembrane transporter activity; is a oxidoreduction-driven active transmembrane transporter activity; is a oxidoreductase activity, acting on a heme group of donors; is a active monoatomic ion transmembrane transporter activity
